Organism: Caenorhabditis elegans
Source: WormEnrichr library PPI Hubs BioGRID 2018
Set type: interaction partners of the named gene

Genes (22):
atn-1, C17E4.2, chc-1, dnj-10, golg-2, ifb-2, ima-3, imb-2, lmn-1, nmy-1, npp-10, npp-13, npp-16, ran-4, sas-7, spdl-1, spe-18, spk-1, tac-1, unc-15, uso-1, vacl-14

Set: npp-7
